anterior optic tubercle
Drosophila melanogaster, Alliance of Genome Resources curated wild-type expression

Synaptic neuropil domain of the adult protocerebrum that receives extensive arborizations from visual projection neurons from the lobula and the medulla, projecting via the anterior optic tract. It protrudes from the anterior-most area of the ventro-lateral neuropils and is slightly detached from the ventro-lateral protocerebrum. This neuropil is absent from the larval brain, being formed during pupal development.

Identifier: FBbt:00007059
Synonyms: AOTU; optic tubercle; OPTU; OTU
Parent terms: is a synaptic neuropil domain; part of adult protocerebrum; part of ventrolateral neuropils

Genes expressed here (10):
- beat-Vc (beaten path Vc): (adult stage, in situ reporter)
- Dop1R1 (Dopamine 1-like receptor 1): (adult stage, in situ reporter)
- fkh (fork head): (adult stage, in situ reporter)
- Gfrl (Glial cell line-derived neurotrophic family receptor-like): (adult stage, in situ reporter)
- Gsc (Goosecoid): (adult stage, in situ reporter)
- Ir68a (Ionotropic receptor 68a): (adult stage, in situ reporter)
- Ir94e (Ionotropic receptor 94e): (adult stage, in situ reporter)
- qvr (quiver): (adult stage, immunohistochemistry) PMID:20010822
- Sh (Shaker): (adult stage, immunohistochemistry) PMID:20010822
- tup (tailup): (adult stage, in situ reporter)
